Organism: Mus musculus
Source: Mouse Genome Informatics, Mammalian Phenotype annotations of single-gene genotypes
Further genes annotated only to more specific terms: 4081

Genes whose perturbation gives this phenotype (7):
- Ephb2 (Eph receptor B2): Ephb2<tm2Paw>/Ephb2<tm2Paw> PMID:8689685
- Fgf8 (fibroblast growth factor 8): Fgf8<tm2Mrt>/Fgf8<+> PMID:24368733
- Kcnt1 (potassium channel, subfamily T, member 1): Kcnt1<em1Nju>/Kcnt1<em1Nju> PMID:35197318
- Nes (nestin): Nes<em1Pqt>/Nes<em1Pqt> PMID:34739481; Nes<em1Pqt>/Nes<em2Pqt> PMID:34739481
- Pqbp1 (polyglutamine binding protein 1): Pqbp1<em1Jhhan>/Y PMID:39037895
- Scn9a (sodium channel, voltage-gated, type IX, alpha): Scn9a<em1Wlf>/Scn9a<em1Wlf> PMID:33323889
- Tmem161b (transmembrane protein 161B): Tmem161b<em1Jgg>/Tmem161b<em3Jgg> PMID:36669109; Tmem161b<em2Jgg>/Tmem161b<em3Jgg> PMID:36669109

Phenotype: nervous system phenotype
the observable morphological and physiological characteristics of the extensive, intricate network of electochemical structures in the body that is comprised of the brain, spinal cord, nerves, ganglia and parts of the receptor organs that are manifested through development and lifespan
Identifier: MP:0003631
Parent terms: is a mammalian phenotype
Child terms with annotated genes: abnormal nervous system morphology (3163); abnormal nervous system physiology (2251)
